Organism: Drosophila melanogaster
Source: FlyBase gene groups

Carbon-nitrogen hydrolases of linear amidines (CNHLAN) (2):
- arg (arginase)
- CG1764 (uncharacterized protein)

Carbon-nitrogen hydrolases of cyclic amidines (CNHCAN) (19):
CG8349, pug, Adar, AMPdeam, Adgf-D, CG8360, Pu, CG6951, Adgf-C, CG11089, Ada, Adgf-A, Nmdmc, CG8353, Adgf-A2, DhpD, Adgf-B, Adat1, CG5292

Carbon-nitrogen hydrolases of cyclic amides (CNHCA) (5):
CG30016, r, CG4752, CG6106, CRMP

Deaminases (DEAM) (17):
AMPdeam Adat1 Adgf-C Adgf-D CG8353 CG8360 Adgf-B DhpD Ada Oscillin CG5292 Adgf-A Adgf-A2 Adar CG6951 UK114 CG8349

Carbon-nitrogen hydrolases of linear amides (CNHLA) (57):
- Btnd (Biotinidase)
- Cda5 (Chitin deacetylase-like 5)
- Cda9 (Chitin deacetylase-like 9)
- CDase (Ceramidase)
- CG10474 (uncharacterized protein)
- CG15362 (uncharacterized protein)
- CG17065 (uncharacterized protein)
- CG17109 (uncharacterized protein)
- CG17110 (uncharacterized protein)
- CG1827 (uncharacterized protein)
- CG31278 (uncharacterized protein)
- CG31373 (uncharacterized protein)
- CG32750 (uncharacterized protein)
- CG32751 (uncharacterized protein)
- CG34015 (uncharacterized protein)
- CG4372 (uncharacterized protein)
- CG5112 (uncharacterized protein)
- CG5191 (uncharacterized protein)
- CG6428 (uncharacterized protein)
- CG6465 (uncharacterized protein)
- CG6726 (uncharacterized protein)
- CG6733 (uncharacterized protein)
- CG6738 (uncharacterized protein)
- CG7860 (uncharacterized protein)
- CG7900 (uncharacterized protein)
- CG7910 (uncharacterized protein)
- CG8132 (uncharacterized protein)
- CG8526 (uncharacterized protein)
- CG8839 (uncharacterized protein)
- ChLD3 (Chitin and LDLR binding deacetylase 3)
- DJ-1alpha (DJ-1alpha)
- dj-1beta (dj-1beta)
- GLS (Glutaminase)
- HDAC1 (Histone deacetylase 1)
- HDAC11 (Histone deacetylase 11)
- HDAC3 (Histone deacetylase 3)
- HDAC4 (Histone deacetylase 4)
- HDAC6 (Histone deacetylase 6)
- HINT1 (histidine triad nucleotide binding protein 1)
- KFase (Kynurenine formamidase)
- Naam (Nicotinamide amidase)
- Nadsyn (NAD synthetase)
- NitFhit (Nitrilase and fragile histidine triad fusion protein)
- Ntan1 (N-terminal amidohydrolase 1)
- PGRP-LB (Peptidoglycan recognition protein LB)
- PGRP-SB1 (Peptidoglycan recognition protein SB1)
- PGRP-SB2 (Peptidoglycan recognition protein SB2)
- PGRP-SC1a (Peptidoglycan recognition protein SC1a)
- PGRP-SC1b (Peptidoglycan recognition protein SC1b)
- PGRP-SC2 (Peptidoglycan recognition protein SC2)
- PIG-L (Phosphatidylinositol glycan anchor biosynthesis class L)
- Pngl (PNGase-like)
- pyd3 (pyd3)
- serp (serpentine)
- t (tan)
- tun (tungus)
- vanin-like (vanin-like)

Gene group: Carbon-nitrogen hydrolases (non-peptidase) (CNHNP)
Identifier: FBgg0001304
Parent terms: subgroup of Hydrolases (HYD)
Child terms with annotated genes: Carbon-nitrogen hydrolases of linear amidines (CNHLAN) (2); Carbon-nitrogen hydrolases of cyclic amidines (CNHCAN) (19); Carbon-nitrogen hydrolases of cyclic amides (CNHCA) (5); Deaminases (DEAM) (17); Carbon-nitrogen hydrolases of linear amides (CNHLA) (57)
